# GOBP_FATTY_ACID_DERIVATIVE_BIOSYNTHETIC_PROCESS

Organism: Mus musculus
Source: MSigDB 2026.2.Mm, GO biological process

fatty acid derivative biosynthetic process

Members (27):
Elovl3 Pam Hmgcl Hmgcs2 Hpgd Ggt5 Alox12 Acat1 Gcdh Elovl6 Elovl4 Alox8 Acsl4 Far1 Far2 Fasn Awat2 Acsl1 Acsl5 Elovl1 Elovl7 Elovl5 Slc27a5 Acsl6 Alox5
Alox15 Hmgcll1

Exact source: GO:1901570
